ADAMTS2
Homo sapiens, Harmonizome dataset Pathway Commons Protein-Protein Interactions

ADAM metallopeptidase with thrombospondin type 1 motif, 2. This gene encodes a member of the ADAMTS (a disintegrin and metalloproteinase with thrombospondin motifs) protein family. Members of the family share several distinct protein modules, including a propeptide region, a metalloproteinase domain, a disintegrin-like domain, and a thrombospondin type 1 (TS) motif. Individual members of this family differ in the number of C-terminal TS motifs, and some have unique C-terminal domains. The enzyme encoded by this gene excises the N-propeptide of type I, type II and type V procollagens. Mutations in this gene cause Ehlers-Danlos syndrome type VIIC, a recessively inherited connective-tissue disorder. Alternative splicing results in multiple transcript variants. [provided by RefSeq, Jul 2010] (NCBI Entrez Gene Database, 9509)

Link: http://www.ncbi.nlm.nih.gov/gene/9509
Set type: interacting protein
Association: protein-protein associations from low-throughput or high-throughput protein-protein interaction data
Measurement: association by data aggregation

Genes (15):
B3GLCT COL11A1 COL11A2 COL1A1 COL1A2 COL24A1 COL27A1 COL2A1 COL3A1 COL5A1 COL5A2 COL5A3 PIK3R1 PIK3R5 POFUT2
